Organism: Homo sapiens
Source: Rat Genome Database disease ontology annotations
Evidence codes: EXP inferred from experiment

Genes annotated directly (3):
- LRP12 (LDL receptor related protein 12): EXP from CTD PMID:31332380
- NUTM2B-AS1 (NUTM2B antisense RNA 1): EXP from CTD PMID:31332380
- PABPN1 (poly(A) binding protein nuclear 1): EXP from CTD PMID:12823221

Further genes annotated to more specific terms (3):
HNRNPA2B1 RRM2B TYMP

Disease: oculopharyngeal muscular dystrophy
An autosomal dominant hereditary disease that presents in late in life and is characterized by DYSPHAGIA and progressive ptosis of the eyelids. Mutations in the gene for POLY(A)-BINDING PROTEIN II have been associated with oculopharyngeal muscular dystrophy.
Identifier: DOID:11719
Synonyms: oculopharyngeal dystrophy; oculopharyngeal muscular dystrophies; OPMD; progressive muscular dystrophy, oculopharyngeal type
Parent terms: is a myopathy of extraocular muscle; is a muscular dystrophy
Child terms with annotated genes: mitochondrial DNA depletion syndrome 8b (2); Oculopharyngeal Muscular Dystrophy 2 (1); Oculopharyngeal Muscular Dystrophy 1 (1)
